Organism: Homo sapiens
Source: Harmonizome dataset DISEASES Text-mining Gene-Disease Association Evidence Scores 2025
Set type: disease
Association: gene-disease associations from automated text-mining of biomedical literature
Measurement: association by text-mining

Genes (103):
- CTSL (cathepsin L)
- PSAPL1 (prosaposin like 1)
- PSAP (prosaposin)
- GOT2 (glutamic-oxaloacetic transaminase 2)
- CTSS (cathepsin S)
- CTSB (cathepsin B)
- TXNRD3 (thioredoxin reductase 3)
- IL4 (interleukin 4)
- IFNG (interferon gamma)
- ALB (albumin)
- PGK2 (phosphoglycerate kinase 2)
- IL10 (interleukin 10)
- NUFIP1 (nuclear FMR1 interacting protein 1)
- LGMN (legumain)
- HPGDS (hematopoietic prostaglandin D synthase)
- CES2 (carboxylesterase 2)
- PXDN (peroxidasin)
- PXDNL (peroxidasin like)
- GPT (glutamic--pyruvic transaminase)
- SNAI1 (snail family transcriptional repressor 1)
- CTSF (cathepsin F)
- SPATA31A7 (SPATA31 subfamily A member 7)
- IL5 (interleukin 5)
- FAM53B (family with sequence similarity 53 member B)
- CABP5 (calcium binding protein 5)
- CABP4 (calcium binding protein 4)
- RCL1 (RNA terminal phosphate cyclase like 1)
- LDLR (low density lipoprotein receptor)
- CES1 (carboxylesterase 1)
- BNIP1 (BCL2 interacting protein 1)
- PGK1 (phosphoglycerate kinase 1)
- IDH1 (isocitrate dehydrogenase (NADP(+)) 1)
- CD4 (CD4 molecule)
- TGFB1 (transforming growth factor beta 1)
- FGFR2 (fibroblast growth factor receptor 2)
- TSPAN2 (tetraspanin 2)
- LAP3 (leucine aminopeptidase 3)
- IL13 (interleukin 13)
- YWHAE (tyrosine 3-monooxygenase/tryptophan 5-monooxygenase activation protein epsilon)
- AFP (alpha fetoprotein)
- TLR4 (toll like receptor 4)
- TLR2 (toll like receptor 2)
- ADGRL3 (adhesion G protein-coupled receptor L3)
- KIR3DL2 (killer cell immunoglobulin like receptor, three Ig domains and long cytoplasmic tail 2)
- UGT2B28 (UDP glucuronosyltransferase family 2 member B28)
- IL6 (interleukin 6)
- UGT2A3 (UDP glucuronosyltransferase family 2 member A3)
- CEACAM5 (CEA cell adhesion molecule 5)
- TNF (tumor necrosis factor)
- CYB5B (cytochrome b5 type B)
- CPT1C (carnitine palmitoyltransferase 1C)
- IL2 (interleukin 2)
- UGT2B4 (UDP glucuronosyltransferase family 2 member B4)
- UGT2B11 (UDP glucuronosyltransferase family 2 member B11)
- UGT1A5 (UDP glucuronosyltransferase family 1 member A5)
- UGT2A2 (UDP glucuronosyltransferase family 2 member A2)
- UGT2B17 (UDP glucuronosyltransferase family 2 member B17)
- IL1B (interleukin 1 beta)
- GLYCTK (glycerate kinase)
- UGT2B10 (UDP glucuronosyltransferase family 2 member B10)
- MARCHF11 (membrane associated ring-CH-type finger 11)
- GGT6 (gamma-glutamyltransferase 6)
- CYB5A (cytochrome b5 type A)
- GOT1L1 (glutamic-oxaloacetic transaminase 1 like 1)
- UGT1A3 (UDP glucuronosyltransferase family 1 member A3)
- IDH2 (isocitrate dehydrogenase (NADP(+)) 2)
- ARHGAP21 (Rho GTPase activating protein 21)
- TPI1 (triosephosphate isomerase 1)
- GGT7 (gamma-glutamyltransferase 7)
- UGT1A9 (UDP glucuronosyltransferase family 1 member A9)
- PCSK9 (proprotein convertase subtilisin/kexin type 9)
- UGT2B15 (UDP glucuronosyltransferase family 2 member B15)
- DMWD (DM1 locus, WD repeat containing)
- UGT2B7 (UDP glucuronosyltransferase family 2 member B7)
- SLCO6A1 (solute carrier organic anion transporter family member 6A1)
- KRAS (KRas proto-oncogene, GTPase)
- BRAF (B-Raf proto-oncogene, serine/threonine kinase)
- CTSV (cathepsin V)
- FOXP3 (forkhead box P3)
- SMAD4 (SMAD family member 4)
- ZNF462 (zinc finger protein 462)
- GAPDH (glyceraldehyde-3-phosphate dehydrogenase)
- SERPINB8 (serpin family B member 8)
- GGT5 (gamma-glutamyltransferase 5)
- INKA2 (inka box actin regulator 2)
- RNF103 (ring finger protein 103)
- THBS2 (thrombospondin 2)
- TP53 (tumor protein p53)
- RNASE3 (ribonuclease A family member 3)
- CD40 (CD40 molecule)
- PTGS1 (prostaglandin-endoperoxide synthase 1)
- MYD88 (MYD88 innate immune signal transduction adaptor)
- NAT1 (N-acetyltransferase 1)
- IL17A (interleukin 17A)
- PPP4R3A (protein phosphatase 4 regulatory subunit 3A)
- CTSZ (cathepsin Z)
- GSTO2 (glutathione S-transferase omega 2)
- CD274 (CD274 molecule)
- TXN (thioredoxin)
- CHN2 (chimerin 2)
- CADM4 (cell adhesion molecule 4)
- CRP (C-reactive protein)
- PI16 (peptidase inhibitor 16)

Gene set: Fascioliasis
A parasitic helminthiasis infectious disease that involves parasitic infection of the bile ducts of the liver by Fasciola hepatica or Fasciola gigantica. During the acute phase, manifestations include abdominal pain, hepatomegaly, fever, vomiting, diarrhea, urticaria and eosinophilia. Occasionally, infection occurs in intestinal wall, lungs, subcutaneous tissue, and pharyngeal mucosa. (Human Disease Ontology, DOID_885)
